# calcium-dependent protein kinase inhibitor activity

Organism: Danio rerio
Source: Gene Ontology annotations
Aspect: molecular function
Evidence codes: IBA biological aspect of ancestor

Binds to and stops, prevents or reduces the activity of a calcium-dependent protein kinase.

Genes annotated directly (2):
- camk2n1a (calcium/calmodulin dependent protein kinase II inhibitor 1a): enables, IBA
- camk2n1b (calcium/calmodulin dependent protein kinase II inhibitor 1b): enables, IBA

Identifier: GO:0008427
Parent terms: is a calcium-dependent protein kinase regulator activity; is a protein serine/threonine kinase inhibitor activity
